# mitochondrial DNA depletion syndrome 2

Organism: Drosophila melanogaster
Source: Alliance of Genome Resources disease annotations
Evidence codes: IEA electronic annotation

A mitochondrial DNA depletion syndrome that is characterized by childhood onset of muscle weakness associated with depletion of mtDNA in skeletal muscle, and has material basis in autosomal recessive inheritance of homozygous or compound heterozygous mutation in the mitochondrial thymidine kinase gene on chromosome 16q21.

Associated genes (1):
- dnk (deoxyribonucleoside kinase): implicated via orthology, IEA based on TK2 (Hsa), Tk2 (Mmu)

Identifier: DOID:0080120
Synonyms: mitochondrial DNA depletion myopathy, TK2-related; mitochondrial DNA depletion syndrome 2 (myopathic type); MTDPS2; TK2-related mitochondrial DNA depletion syndrome, myopathic form
Parent terms: is a autosomal recessive disease; is a Mitochondrial DNA Depletion Syndrome, Myopathic Form
